Casein kinase I epsilon (CSNK1E)
Therapeutic Target Database, successful target

Gene: CSNK1E
Synonyms: Casein kinase I isoform epsilon; CKIe; CKI-epsilon
Class: Kinase
EC number: EC 2.7.11.1
Function: Can phosphorylate a large number of proteins. Participates in Wnt signaling. Phosphorylates DVL1 and DVL2. Central component of the circadian clock. In balance with PP1, determines the circadian period length, through the regulation of the speed and rhythmicity of PER1 and PER2 phosphorylation. Controls PER1 and PER2 nuclear transport and degradation. Inhibits cytokine-induced granuloytic differentiation. Casein kinases are operationally defined by their preferential utilization of acidic proteins such as caseins as substrates.

Drugs by highest clinical status
Approved: Umbralisib
Preclinical: PF-4800567 (inhibitor); PF-670462; IC261 (inhibitor)
